Organism: Gallus gallus
Source: Gene Ontology annotations
Aspect: biological process
Evidence codes: IEA electronic annotation

Genes annotated directly (1):
- ROBO1 (roundabout guidance receptor 1): involved in, IEA

GO term: negative regulation of negative chemotaxis
Any process that stops, prevents, or reduces the frequency, rate or extent of the directed movement of a motile cell or organism towards a lower concentration in a concentration gradient of a specific chemical.
Identifier: GO:0050925
Synonyms: down regulation of negative chemotaxis; down-regulation of negative chemotaxis; downregulation of negative chemotaxis
Parent terms: is a negative regulation of chemotaxis; is a regulation of negative chemotaxis
Regulates: negatively regulates negative chemotaxis
